# craniofrontonasal syndrome

Organism: Homo sapiens
Source: DISEASES (Jensen lab), knowledge channel; confidence from 1 to 5

A syndrome that has material basis in mutation in the EFNB1 gene on chromosome Xq13 and is characterized in hemizygous males by hypertelorism and with greater severity in females by frontonasal dysplasia, craniofacial asymmetry, craniosynostosis, bifid nasal tip, grooved nails, wiry hair, and abnormalities of the thoracic skeleton.

Genes annotated directly (1):
- EFNB1 (ephrin B1): confidence 5, MedlinePlus

Identifier: DOID:14737
Synonyms: CFND; CFNS; craniofrontonasal dysostosis; craniofrontonasal dysplasia; EFNB1-related condition
Parent terms: is a X-linked dominant disease; is a syndrome; is a Craniofacial Abnormalities
